Organism: Homo sapiens
Source: Enrichr library PFOCR Pathways 2023
Set type: genes read from a pathway figure of a published paper
Resource: https://pfocr.wikipathways.org/

Genes (37):
- PRKCB (protein kinase C beta)
- LAG3 (lymphocyte activating 3)
- PRKCE (protein kinase C epsilon)
- CD6 (CD6 molecule)
- FTH1 (ferritin heavy chain 1)
- LGALS3 (galectin 3)
- MAPK8 (mitogen-activated protein kinase 8)
- AZGP1 (alpha-2-glycoprotein 1, zinc-binding)
- C5 (complement C5)
- BTK (Bruton tyrosine kinase)
- FTL (ferritin light chain)
- EPHA6 (EPH receptor A6)
- AMBP (alpha-1-microglobulin/bikunin precursor)
- MBL2 (mannose binding lectin 2)
- ALPI (alkaline phosphatase, intestinal)
- PRKCA (protein kinase C alpha)
- TCN1 (transcobalamin 1)
- ZAP70 (zeta chain of T cell receptor associated protein kinase 70)
- CD36 (CD36 molecule (CD36 blood group))
- MILL2
- FURIN (furin, paired basic amino acid cleaving enzyme)
- FGFR2 (fibroblast growth factor receptor 2)
- SERPINA4 (serpin family A member 4)
- CALCA (calcitonin related polypeptide alpha)
- MICB (MHC class I polypeptide-related sequence B)
- MAPT (microtubule associated protein tau)
- APP (amyloid beta precursor protein)
- XIAP (X-linked inhibitor of apoptosis)
- IL34 (interleukin 34)
- DDIT3 (DNA damage inducible transcript 3)
- ALPP (alkaline phosphatase, placental)
- EPHA1 (EPH receptor A1)
- SSTR2 (somatostatin receptor 2)
- CHGA (chromogranin A)
- KRT4 (keratin 4)
- PRKCG (protein kinase C gamma)
- FTL1-PS2

Gene list: PMC5834268 F3
Study: PMC5834268
